utilization of iron source: abnormal (iron trichloride)
Nakaseomyces glabratus CBS 138, Candida Genome Database phenotype annotations

Parent terms: is a utilization of iron source: abnormal

Genes whose perturbation gives this phenotype (1):
- ERG6 (sterol 24-C-methyltransferase): null, haploid, classical genetics, cannot grow in the presence of external iron PMID:37233290
